# Congenital hypertrophy of retinal pigment epithelium

Organism: Homo sapiens
Source: Human Phenotype Ontology gene annotations

Sharply demarcated, congenital hyperpigmentation of the retinal pigment epithelium. It can be solitary, clustered or multifocal, uni- or bilateral.

Genes with this phenotype in their diseases (2):
- APC (APC regulator of Wnt signaling pathway): Attenuated familial adenomatous polyposis (ORPHA:220460); familial adenomatous polyposis 1 (OMIM:175100, 37/41); 5q22 microdeletion syndrome (ORPHA:261584, frequent); 1 more
- MUTYH (mutY DNA glycosylase): MUTYH-related polyposis (ORPHA:247798, very rare)

Identifier: HP:0007649
Parent terms: is a Fundus hyperpigmentation
